mitochondrial complex IV deficiency nuclear type 18
Caenorhabditis elegans, Alliance of Genome Resources disease annotations

A COX deficiency, benign infantile mitochondrial myopathy that has material basis in homozygous or compound heterozygous mutation in the COX6A2 gene on chromosome 16p11.2.

Identifier: DOID:0070503
Synonyms: COX6A2-related condition; MC4DN18
Parent terms: is a autosomal recessive disease; is a COX deficiency, benign infantile mitochondrial myopathy
Evidence codes: IEA electronic annotation

Associated genes (1):
- cox-6A (Cytochrome c oxidase subunit 6A, mitochondrial): implicated via orthology, IEA based on COX6A2 (Hsa)
